Organism: Saccharomyces cerevisiae S288C
Source: Gene Ontology annotations
Aspect: biological process
Evidence codes: IBA biological aspect of ancestor; RCA reviewed computational analysis

Genes annotated directly (1):
- DFR1 (dihydrofolate reductase): involved in, IBA; RCA

Genes annotated directly: involved in, RCA (10):
- MET7 (tetrahydrofolate synthase)
- MTD1 (methylenetetrahydrofolate dehydrogenase (NAD(+)))
- CDC21 (thymidylate synthase)
- FOL3 (dihydrofolate synthase)
- MET12 (methylenetetrahydrofolate reductase (NAD(P)H) MET12)
- SHM2 (glycine hydroxymethyltransferase SHM2)
- ADE3 (trifunctional formate-tetrahydrofolate ligase/methenyltetrahydrofolate cyclohydrolase/methylenetetrahydrofolate dehydrogenase ADE3)
- MIS1 (trifunctional formate-tetrahydrofolate ligase/methenyltetrahydrofolate cyclohydrolase/methylenetetrahydrofolate dehydrogenase MIS1)
- MET13 (methylenetetrahydrofolate reductase (NAD(P)H) MET13)
- SHM1 (glycine hydroxymethyltransferase SHM1)

Complexes and other annotated entities (1):
- Glycine decarboxylase multienzyme complex: involved in, RCA

Further genes annotated to more specific terms (5):
- FOL1 (trifunctional dihydropteroate synthetase/dihydrohydroxymethylpterin pyrophosphokinase/dihydroneopterin aldolase FOL1)
- ABZ1 (4-amino-4-deoxychorismate synthase)
- ABZ2 (aminodeoxychorismate lyase ABZ2)
- HMT1 (protein-arginine omega-N methyltransferase HMT1)
- FOL2 (GTP cyclohydrolase I)

GO term: folic acid metabolic process
The chemical reactions and pathways involving folic acid, pteroylglutamic acid. Folic acid is widely distributed as a member of the vitamin B complex and is essential for the synthesis of purine and pyrimidines.
Identifier: GO:0046655
Synonyms: folate metabolic process; folate metabolism; folic acid metabolism; vitamin B9 metabolic process; vitamin B9 metabolism; vitamin M metabolic process
Parent terms: is a folic acid-containing compound metabolic process; is a dicarboxylic acid metabolic process
Child terms with annotated genes: folic acid biosynthetic process (8)
